Organism: Homo sapiens
Source: miEAA, miRPathDB GO Molecular function mature

microRNAs (18):
hsa-miR-125a-5p, hsa-miR-125b-5p, hsa-miR-126-3p, hsa-miR-133b, hsa-miR-138-5p, hsa-miR-145-5p, hsa-miR-148a-3p, hsa-miR-199a-5p, hsa-miR-200b-3p, hsa-miR-200c-3p, hsa-miR-21-5p, hsa-miR-23a-3p, hsa-miR-29a-3p, hsa-miR-34a-5p, hsa-miR-429, hsa-miR-451a, hsa-miR-625-3p, hsa-miR-92a-2-5p

microRNA set: cysteine-type peptidase activity
